Gene set: MP_ABNORMAL_SYNAPTIC_DEPRESSION
Species: Mus musculus
Database: MSigDB 2026.2.Mm, Mammalian Phenotype Ontology
Description: changes in the duration of the reduction of effectiveness of synaptic connections between neurons and target after repetitive stimulation
Exact source: MP:0002915

Members (107):
Adora1, Bace1, Rab3a, Prex1, Pacsin1, Kif17, Syt1, Cd247, Dgkg, Camk4, Wasf1, Gfap, Spred1, Gnaq, Bsn, Plcb4, Cyfip1, Gria2, Mapt, Lama2, Pink1, Wwc1, Tor1a, Ftsj1, Kif3b,
Dagla, Plat, Park7, Adgrb1, Unc13a, Cnr1, Cbln1, Slc8a2, Stx1a, Nlgn3, Vgf, Pten, Lrrtm3, Lrrc7, Rims1, Dlgap4, Ralbp1, Ppp1r9b, Kcnc1, Srcin1, Lepr, Camk2a, Foxp2, Arhgef9, Disc1,
Slc24a2, Ptpn4, Grm1, Rarb, Syn1, Pclo, C1ql1, Cspg5, Elfn1, Pip5k1c, Dpysl5, Kcnma1, Pde4b, Prkar1b, Shisa9, Cdk5r1, Cpeb3, Efnb3, Adcy8, Myo5a, Fmr1, Sorcs3, Gprasp2, Gria1, Pick1,
Caly, Uchl1, Prkacb, Trpv1, St8sia4, Syn3, Ube2a, Atad1, Camk2b, Usp14, Raver1, Scn4b, Grm2, Shank2, Shank3, Grid2, Nos1, Pcdh17, Syn2, Nrgn, Synj1, Akap5, Nsf, Grid2ip, Fgf22,
Arhgef6, Chrm1, Drd2, Rbfox3, Ryr3, Grin2b, Nr2f1
